GO0008595 anterior posterior axis specification embryo
Mus musculus, miEAA, miRWalk GO mature

microRNAs (4):
mmu-miR-137-3p, mmu-miR-153-3p, mmu-miR-324-3p, mmu-miR-363-3p
